Organism: Homo sapiens
Source: TISSUES (Jensen lab), knowledge channel; confidence from 1 to 5
Aspect: BrendaTissueOBO

Genes annotated directly: confidence 4, UniProtKB-RC (47):
- ACP5 (acid phosphatase 5, tartrate resistant)
- ARHGAP22 (Rho GTPase activating protein 22)
- ATP6V0D1 (ATPase H+ transporting V0 subunit d1)
- ATP6V1C1 (ATPase H+ transporting V1 subunit C1)
- ATP6V1E1 (ATPase H+ transporting V1 subunit E1)
- B4GALT2 (beta-1,4-galactosyltransferase 2)
- B7Z8C9_HUMAN
- C1orf35 (chromosome 1 open reading frame 35)
- CRLF3 (cytokine receptor like factor 3)
- CTSK (cathepsin K)
- CXCL11 (C-X-C motif chemokine ligand 11)
- DCAF8 (DDB1 and CUL4 associated factor 8)
- DCP2 (decapping mRNA 2)
- EIF4E (eukaryotic translation initiation factor 4E)
- EPOR (erythropoietin receptor)
- FOXC1 (forkhead box C1)
- GAB2 (GRB2 associated binding protein 2)
- GRIK1 (glutamate ionotropic receptor kainate type subunit 1)
- GRIK3 (glutamate ionotropic receptor kainate type subunit 3)
- GRIK5 (glutamate ionotropic receptor kainate type subunit 5)
- H3BPX4_HUMAN
- HNRNPDL (heterogeneous nuclear ribonucleoprotein D like)
- IFNA2 (interferon alpha 2)
- IFNAR1 (interferon alpha and beta receptor subunit 1)
- IFNAR2 (interferon alpha and beta receptor subunit 2)
- IL27RA (interleukin 27 receptor subunit alpha)
- IL36B (interleukin 36 beta)
- IL6ST (interleukin 6 cytokine family signal transducer)
- ITGA2B (integrin subunit alpha 2b)
- ITGB3 (integrin subunit beta 3)
- LIN9 (lin-9 DREAM MuvB core complex component)
- NCAPG (non-SMC condensin I complex subunit G)
- NLRP1 (NLR family pyrin domain containing 1)
- NSD2 (nuclear receptor binding SET domain protein 2)
- NUP153 (nucleoporin 153)
- P2RX5 (purinergic receptor P2X 5)
- PDCD5 (programmed cell death 5)
- PHTF1 (putative homeodomain transcription factor 1)
- SIGLEC5 (sialic acid binding Ig like lectin 5)
- SIGLEC6 (sialic acid binding Ig like lectin 6)
- SLC12A4 (solute carrier family 12 member 4)
- TCIRG1 (T cell immune regulator 1, ATPase H+ transporting V0 subunit a3)
- TFR2 (transferrin receptor 2)
- TFRC (transferrin receptor)
- TLR1 (toll like receptor 1)
- ZFPM2 (zinc finger protein, FOG family member 2)
- ZNF232 (zinc finger protein 232)

Term: bone marrow cancer cell
Identifier: BTO:0000583
Child terms with annotated genes: erythroleukemia cell (27); myeloma cell (20)
